# values

Organism: Homo sapiens
Source: Harmonizome dataset GeneRIF Biological Term Annotations
Set type: biological term
Association: gene-biological term associations from literature-supported statements describing functions of genes
Measurement: association by literature curation

Genes (349):
HSPA1A, STX1A, HS3ST2, IL17A, CYP1A2, CYP2D6, LEPR, SEMG1, CYP2C19, CTLA4, MMP1, AGT, GPT, JAK2, CYP21A2, ADH1C, DPYD, ERBB2, TFRC, STAT6, FABP2, CALR, CASP3, CD38, PYCARD,
IL9, PLAGL1, ABCB1, WFDC2, TGFBR1, BRCA1, PTX3, CPOX, FABP4, ITGA2B, KRAS, SLC24A2, AKR1D1, CHIT1, CYP11B2, APOE, ASPA, BMPR2, HTR1A, ECM1, SAA1, CTSB, HMOX1, MUC1, MKI67,
CTSH, KIR2DS4, GFAP, EDN1, BRAF, LCN2, ENO2, ACTN3, TNNI3, HBA1, SOD2, PTH, NEWENTRY, FUT2, ITGB1, CXCL10, CGB3, GHRL, APP, TGFBR3, SERPINA12, CHGA, EPO, HPSE, TNFRSF11B,
SOD1, ESR1, TCF7L2, APOB, NPPC, PLAU, SFTPB, ST2, MPL, SOST, GCG, AFP, FASLG, PTPRD, FGF7, MIR1-1, ADRB3, CDH1, ACP5, AS3MT, CYP2C9, LDLR, CASR, F8, TSPO,
S100B, PPBP, QPCT, IL1RN, PROZ, MIF, HOTAIR, SERPING1, THBD, ADRB2, ALOX5, GP1BA, MMP7, TGFB1, FGF1, ARAP1, CRP, CD40LG, TGFBR2, PXN, DIO2, NBR1, CTSD, TNF, RBMY1A1,
TGFBI, MIR21, SERPINA1, EZH2, BDNF, MMP2, IL18, GGT1, FGF10, ARSA, SLC6A4, HSPA1B, IFNL3, TAC1, RBP4, AGER, COL1A1, BCHE, OPRM1, HLA-B, HTR2A, TP73, CXCR4, H2AX, HGF,
COMT, SLC26A4, KLK2, RORA, CEACAM8, PTGS2, NDRG1, CD44, PRMT6, GNAQ, AGTR1, LPA, CXCL12, CA2, PIM1, KLK3, POSTN, COL18A1, OCA2, KL, PRDX3, CDH2, IL1A, PNLIP, EGFL7,
SENP1, NGF, IL10, G6PD, NOX4, BGLAP, KRT18, CST3, MAPT, NPPA, GPX4, IL12A, PCNA, FGF2, UGT1A4, LEP, KRT8, PGF, CD3E, VIP, KRT19, ADM, ICAM1, AMH, ACE,
POMC, CASP9, BSG, S100A7, INS, APOH, YWHAB, ITGB2, MMP3, HLA-DRB4, KITLG, DAZ1, CGA, P2RY2, SMN2, ITGAM, FOS, NCAM1, IFNG, ALB, GRN, CYP2B6, CD53, COL3A1, ACHE,
PF4, AR, FST, UGT2B7, CHGB, GPX1, NPR1, NMB, CKM, TNFRSF11A, FTO, IGF1, ALPL, ADA, COL17A1, SFTPD, LBP, APC, MMP9, CALCR, MIR125A, CALCA, FLT1, ANXA5, CTSS,
MUC16, TLR4, SLC30A8, PRMT1, NR3C1, FUT3, TF, CCNB1, FAS, CYP3A4, HLA-A, ZYX, FAP, GSTM1, TNFSF11, CKB, UGT2A1, NPR2, JUN, CKS2, SCG2, OXTR, UGT2B10, GOT1, TBXAS1,
DNAJB6, PGR, NPY, GH1, TNFRSF8, TIMP1, NELFE, UGT1A3, MTTP, HDAC9, ADARB1, NPPB, IL1B, TNNT2, U2AF1, HTR2C, F2, RBM4, HAMP, SERPINE1, VKORC1, ITGB3, SEMG2, PIN1, F5,
WDR1, CR2, MYC, RETN, TP53, FHIT, UGT1A, MIR181B1, PLA2G7, CPB2, TTR, IL23R, BCL2, IL2, VCL, SELP, VEGFA, CTNNA1, PEBP4, GRIN1, FABP3, PTK2, ADORA2A, PAPPA, CTSL,
PCSK9, LPL, MMP8, NLRP1, IL23A, SLC2A9, PYY, PRL, ADAMTS5, VDR, SRSF2, BMPR1A, FGF23, EPHX2, LEPQTL1, APOA1, ADIPOQ, CCL2, CRHR1, IL6, GAST, GSR, IL33, PTEN
